Gene list: Spliceosome
Organism: Saccharomyces cerevisiae
Source: YeastEnrichr library KEGG 2019
Set type: genes taking part in a curated pathway

Genes (73):
- LSM8 (U4/U6-U5 snRNP complex subunit LSM8)
- PRP19 (E3 ubiquitin-protein ligase PRP19)
- LSM3 (U4/U6-U5 snRNP complex subunit LSM3)
- DIB1 (U4/U6-U5 snRNP complex subunit DIB1)
- FAL1 (ATP-dependent RNA helicase FAL1)
- SNP1 (U1 snRNP complex subunit SNP1)
- YRA1 (RNA-binding protein YRA1)
- HSH49 (U2 snRNP complex subunit HSH49)
- CWC15 (U2-type spliceosomal complex subunit CWC15)
- YSF3 (U2 snRNP complex subunit YSF3)
- PRP5 (DEAD-box RNA helicase PRP5)
- SMB1 (mRNA splicing protein SMB1)
- SSA1 (Hsp70 family ATPase SSA1)
- CDC40 (Cdc40p)
- PRP16 (DEAH-box RNA helicase PRP16)
- CUS1 (U2 snRNP complex subunit CUS1)
- PRP2 (DEAH-box RNA-dependent ATPase PRP2)
- SNU114 (U5 snRNP GTPase SNU114)
- SLU7 (mRNA splicing protein SLU7)
- LSM7 (Sm-like protein LSM7)
- ECM2 (Pre-mRNA-splicing factor ECM2)
- SNU13 (RNA binding protein SNU13)
- SME1 (mRNA splicing protein SME1)
- SMD3 (mRNA splicing protein SMD3)
- SMD2 (mRNA splicing protein SMD2)
- CBC2 (nuclear cap-binding protein subunit CBC2)
- PRP40 (snoRNA-splicing protein PRP40)
- PRP31 (U4/U6-U5 snRNP complex subunit PRP31)
- PRP11 (spliceosome assembly protein PRP11)
- RSE1 (U2 snRNP complex subunit RSE1)
- CEF1 (Cef1p)
- SSB2 (Hsp70 family ATPase SSB2)
- YHC1 (Yhc1p)
- LSM4 (U6 snRNA complex subunit LSM4)
- SUB2 (ATP-dependent RNA helicase SUB2)
- LSM5 (RNA-binding protein LSM5)
- LSM6 (U4/U6-U5 snRNP complex subunit LSM6)
- PRP8 (U4/U6-U5 snRNP complex subunit PRP8)
- PRP4 (U4/U6-U5 snRNP complex subunit PRP4)
- PRP18 (mRNA splicing protein PRP18)
- MUD2 (Mud2p)
- PRP3 (U4/U6-U5 snRNP complex subunit PRP3)
- SAD1 (mRNA splicing protein SAD1)
- PRP22 (DEAH-box ATP-dependent RNA helicase PRP22)
- SNU23 (U4/U6-U5 snRNP complex subunit SNU23)
- SYF2 (Syf2p)
- STO1 (Sto1p)
- PRP9 (SF3a splicing factor complex subunit PRP9)
- PRP6 (U4/U6-U5 snRNP complex subunit PRP6)
- PRP45 (mRNA splicing protein PRP45)
- HSH155 (U2 snRNP complex subunit HSH155)
- SMD1 (mRNA splicing protein SMD1)
- PRP43 (DEAH-box ATP-dependent RNA helicase PRP43)
- TEX1 (Tex1p)
- DBP2 (DEAD-box ATP-dependent RNA helicase DBP2)
- SYF1 (mRNA splicing protein SYF1)
- SSA4 (Hsp70 family chaperone SSA4)
- SNU66 (U4/U6-U5 snRNP complex subunit SNU66)
- THO2 (Tho2p)
- SMX3 (mRNA splicing protein SMX3)
- SSA2 (Hsp70 family chaperone SSA2)
- PRP46 (mRNA splicing protein PRP46)
- SMX2 (mRNA splicing protein SMX2)
- ISY1 (Isy1p)
- RDS3 (U2 snRNP complex subunit RDS3)
- SSA3 (Hsp70 family ATPase SSA3)
- PRP38 (U4/U6-U5 snRNP complex subunit PRP38)
- BUD31 (U2 snRNP complex subunit BUD31)
- LSM2 (Sm-like protein LSM2)
- BRR2 (ATP-dependent RNA helicase BRR2)
- PRP28 (mRNA splicing protein PRP28)
- LEA1 (U2 snRNP complex subunit LEA1)
- CLF1 (Clf1p)
